Organism: Danio rerio
Source: Gene Ontology annotations
Aspect: biological process
Evidence codes: IMP mutant phenotype

Genes annotated directly (1):
- tbx5a (T-box transcription factor 5a): acts upstream of or within, IMP PMID:12399308

GO term: pericardium morphogenesis
The process in which the anatomical structure of the pericardium is generated and organized.
Identifier: GO:0003344
Parent terms: is a morphogenesis of an epithelial sheet; is a embryonic morphogenesis; part of pericardium development
